Organism: Caenorhabditis elegans
Source: WormEnrichr library Coexpression Predicted GO Biological Process 2018
Set type: genes predicted for the term from their co-expression with genes already linked to it

Genes (200):
qui-1 egl-21 gpa-3 egl-47 hif-1 trp-1 unc-44 unc-9 unc-17 egl-3 atgp-1 rbf-1 rab-3 lgc-39 daf-5 unc-10 pkc-1 tpa-1 ceh-24 twk-43 dop-6 unc-13 cpna-5 cha-1 stn-1
plc-1 twk-7 mec-4 gar-3 acy-2 gpa-7 dyc-1 flp-18 unc-64 unc-14 ceh-17 cho-1 saeg-1 lgc-56 gnrr-4 che-12 lin-14 cdka-1 aex-6 F21D12.3 lin-2 gcy-15 kin-1 twk-29 unc-104
abts-3 egl-36 sem-4 tbc-8 unc-77 acr-19 mapk-15 dgk-1 rga-6 twk-39 lgc-46 snt-4 madd-4 pdfr-1 trk-1 sta-1 unc-43 mec-1 lgc-50 syg-1 unc-25 ccb-1 unc-53 kin-2 nhr-6
tom-1 gpa-2 snt-3 sng-1 jnk-1 M03C11.1 exc-7 unc-31 grk-2 K09E9.4 trp-2 avr-14 clip-1 odr-3 hlh-30 gar-1 cfi-1 bug-1 cal-4 F10E7.9 mgl-2 gpcp-1 egl-8 syd-1 dop-3
nca-2 ida-1 scd-2 unc-73 unc-49 nep-2 rimb-1 dop-2 dyn-1 unc-41 unc-70 snf-11 F54C9.7 cdk-14 kin-29 jph-1 tmc-1 ckk-1 glr-5 snt-1 aex-3 eat-4 unc-58 unc-47 sbt-1
camt-1 ubc-21 cab-1 ckr-2 dop-1 egl-10 unc-36 plx-2 pde-4 zfh-2 nlg-1 tax-6 B0198.3 unc-18 unc-16 unc-7 glc-3 pde-3 cca-1 unc-80 lgc-58 feh-1 mgl-3 daf-37 kcc-2
glr-3 tbc-16 twnk-1 twk-17 egl-2 klu-1 ptp-3 dop-5 gbb-1 sad-1 npr-16 tyra-3 hda-4 ptl-1 nlp-14 pde-1 unc-79 ceh-18 unc-2 frm-3 cpna-4 cat-1 lron-14 marc-5 ubc-17
pck-1 slo-1 lad-2 npr-3 cccp-1 zag-1 egl-19 kcnl-2 aat-5 olrn-1 snn-1 dlk-1 ncx-4 sol-1 unc-103 gar-2 cmk-1 rpm-1 amt-3 mca-3 gbb-2 tag-180 slo-2 acy-1 flp-1

Gene list: synaptic transmission, cholinergic (GO:0007271)
